Organism: Arabidopsis thaliana
Source: Gene Ontology annotations
Aspect: biological process
Evidence codes: IMP mutant phenotype

Genes annotated directly (3):
- CBL10 (calcineurin B-like protein 10): acts upstream of or within, IMP PMID:23331977
- CIPK9 (CBL-interacting protein kinase 9): acts upstream of or within, IMP PMID:17486125
- MYB59 (myb domain protein 59): acts upstream of or within, IMP PMID:30760559

Further genes annotated to more specific terms (5):
ARF2 QSOX1 FBH3 BAG4 AT1G05805

GO term: regulation of potassium ion transport
Any process that modulates the frequency, rate or extent of the directed movement of potassium ions (K+) into, out of or within a cell, or between cells, by means of some agent such as a transporter or pore.
Identifier: GO:0043266
Synonyms: regulation of K+ transport; regulation of potassium transport
Parent terms: is a regulation of metal ion transport
Regulates: regulates potassium ion transport
Child terms with annotated genes: positive regulation of potassium ion transport (3); regulation of potassium ion transmembrane transport (3)
